Organism: Caenorhabditis elegans
Source: WormEnrichr library GO Molecular Function 2018
Set type: genes annotated to a Gene Ontology molecular function

Genes (26):
AC3.5 anp-1 app-1 C26B9.5 dnpp-1 dpt-1 F19C7.2 F19C7.4 F28E10.5 F49B2.6 F56F10.1 K12H4.7 ltah-1.1 pam-1 pcp-1 pcp-2 pcp-3 pcp-4 pcp-5 R03G8.4 R03G8.6 T12E12.6 T16G12.1 Y42A5A.1 Y53F4B.20
Y67D8C.9

Set: aminopeptidase activity (GO:0004177)
